Organism: Homo sapiens
Source: Harmonizome dataset Allen Brain Atlas Adult Human Brain Tissue Gene Expression Profiles
Set type: tissue
Association: gene-tissue associations by differential expression of gene across tissues
Measurement: gene expression by microarray

High expression (1281):
SCML4, PAK1IP1, SLC26A8, NTSR2, SMARCD3, HTR1D, TRAIP, THRA, S100Z, SETDB2, PIWIL4, DLX5, CCDC169, N4BP2L1, MGC2889, NUDT9P1, KIF22, N4BP2L2, ZDBF2, TRIM66, HES5, APOE, TMEM215, PCDH11X, IGF2BP3,
FSIP1, BLCAP, MAT1A, C8orf44, TAC3, PARS2, SORCS3, LINC00158, GEMIN5, TTYH1, PLIN1, PATE2, SSBP2, ARHGAP6, ZNRF2P1, THNSL1, ZXDA, ANKRD36BP1, H1-9P, USP11, ARGLU1, KLHDC1, CDO1, WFS1, COL1A1,
PPIL4, ODR4, RD3, SOHLH2, SOX11, DIO3, PCDH11Y, ABHD17C, UTP25, TMEM100, ANKRD30BP2, ALKBH8, DDX4, PRDM16, HS6ST2, OSBPL11, P2RY1, TMEM31, ARID4A, PPP1R8, PABPC1L, NNAT, TAOK3, SCN5A, RAB34,
LRIG1, CFAP47, ABI3BP, LRRN3, GABRG1, ANKRD20A13P, TAS2R4, NOL4, TOR3A, TK1, PABPC1, TSPYL2, LOC642929, MACROD2, GABRB1, KLF5, BIN2, ARHGEF26, NORAD, DTWD1, ELP2, HTR7P1, METTL26, PLPP3, ARMC2,
RAMP1, DRC11, ZNF667, ERBB2, PCDH10, ADNP, ZMAT1, TTC23L, CDCA7, USP25, STOM, TRIM14, HDAC2, EIF4A1P6, CMBL, ZNF516, DUS4L, TMEM272, CXCL2, DPY19L2P4, ATP10D, KDM5B, CANX, PTGDR, NSUN6,
CALHM6, ZMYM3, NBN, CFAP69, ADAM20, WDR43, RCN1, OVGP1, ASCC3, IGSF22, LOC729722, FAM161A, CRIPAK, NPAS4, PEX11A, ATP13A4, TBC1D14, TRIM71, EAF2, BCL2, ANKRD36BP2, ANKRD26, STON2, SLC30A7, DIO3OS,
NSUN7, LYPD1, SIVA1, LOC389834, FKTN, INTU, USP24, CCDC191, TSBP1, YY1P2, TMA7, FAM117B, LOC145837, SUN3, ID4, BRWD1, SLC32A1, PCDHGA12, ABHD1, ABCA17P, PLIN5, CMPK2, DCDC1, MEIS2, NKAIN3,
RIMKLB, UBR5, ABCA1, DOCK7, GLUD2, UBR2, NIFK, ADGRA3, RWDD3, N4BP2, SFXN2, TOB1, MTM1, NPY1R, PBXIP1, TTC21A, CDKN2AIP, ZFAND5, ZBTB2, SOX2, KIAA0825, TEKT2, TBC1D32, BTG3, ZC3H12C,
KCNN4, CEP290, SOX9, ANKRD20A9P, TEX9, MRAS, LOC100129616, OPHN1, AMD1, SPPL3, EIF4A1, DHRS12, NPNT, NME9, APOC1, PABIR3, ANKFN1, ZMYND11, SIPA1L1, SREK1, PTPDC1, BMPR1B, ZCCHC7, MAGEL2, MT1H,
GLUD1, ADAR, PUM3, DSC2, DIAPH1, NSG2, RYBP, KBTBD6, BMPR1A, ITM2C, CCDC174, EEF1A1P24, LDB1, ZMYND10, ELAPOR1, PPP1R10, DPP7, LONRF2, TMEM91, OVCH1, C6orf118, CYP4F11, LOC390705, ACVR2A, CFAP70,
ARB2A, DCLK3, LOC644450, TRIM24, KIAA0586, CPO, ABCB6, LOC389607, TTC14, FGD6, WDR27, ZNF518B, CD8A, PLTP, MTMR1, GLG1, EIF3M, PRKACB, IFT43, FMO2, HEBP1, EBAG9, FGFR3, CEBPD, PYGL,
SLC9A7, DLEC1, DCLK2, PHYHD1, SYNPR, SUMO4, ADORA2A, CADM1, PALLD, NUCKS1, GSTM5, FNDC3A, PTBP3, FBXO46, ERBB4, MMAA, ACCS, LRRC34, OBSCN-AS1, SFTPD, ODAD4, FAM204A, LUC7L, CLCC1, CSMD3,
GNAL, ADAM17, WDR19, SST, TMEM254, EFNB1, BBS2, ACOX1, ANKRD20A3P, PMEPA1, RNF32-DT, SLC15A2, ANKRD30BL, OSBPL8, DLX6, SNX31, STOX1, HMGB1P1, DRD1, MTHFD2L, PJA1, DIAPH3, AP5S1, ZMYM2, TRHR,
SREBF1, DBF4, CBX5, MAT2A, ECD, DRC2, SLC4A4, PDE7B, TADA1, RGS9, ALDH5A1, CCDC196, PHF13, CCDC77, PPP1R1B, KCNE3, NUDT17, TSPYL5, MYL7, TRIB1, DNAH6, PGAP1, TRPS1, VCF2, LINGO3,
CRIM1, KIF20B, KIF27, NEK10, GJA1, CPB1, MECOM, VRK1, MED9, SOX1, ANKRD55, MMD2, PLSCR4, CDH26, GPR137B, FOXO1, IGFBP4, IL33, ADCYAP1R1, CABLES1, ZNF831, RAB40A, TMEM260, PCNX1, BCL10,
DEF6, ARMH1, TMPRSS5, RBM12B, ANKRD20A8P, GTF2H5, SYTL5, SPACA9, RPF1, CCDC8, NXF2, STRIP2, FOXJ1, CCDC88C, FLJ40288, KLHL35, PMS2P10, CASS4, RTF1, PEX39, IFT81, BIRC3, ZNF711, ZFP37, TCERG1,
PKIA, MIR137HG, WDR44, CEP162, CCDC14, DNAI4, LRP2BP, PENK, AEBP1, ALMS1P1, PLB1, CCDC30, MAP4K1, BCL11B, GPR88, CRLF1, SBSN, UTP23, CUL4B, HSD17B6, MSL1, ABCC9, CHERP, CFAP58, HERC5,
CPSF7, KL, HDAC7, ZMYM4, DCAF5, TLR4, COA5, ANKRD45, MUM1, KCNJ1, GEM, BCLAF1, KDM5A, TBC1D26, PPM1N, INTS3, LOC100132261, TRPC4, NXF5, LYVE1, CRYGA, MAMLD1, EFEMP1, IQUB, GAD2,
SBF2, TDRD9, HADH, AK8, GDPD2, CEACAM22P, ANKRD20A11P, FAT3, ARAP2, KIF11, TMEM158, CFAP43, RPLP1, ARL13B, PCSK1N, TCTN1, GNG7, SCARNA17, CALCR, ZKSCAN8P1, SEL1L2, ZNF658, PDE1B, DNAH7, IQGAP2,
PYGO2, ANKRD19P, NKAIN4, ENOX2, GPR6, TNRC6A, TLE4, THOC1, PIK3C2A, MYL6B, MYCL, SRSF5, MINDY4, NOG, CCPG1, RHOJ, MCOLN3, NUP62CL, CDH2, MATR3, DKC1, DNAAF5, DLG3, RSPH1, PACRG,
NDN, MYB, TUBGCP3, HMGN5, ERICH3, NOL8, LINC02880, CALCRL, RAB9B, ELAVL1, MT1G, EPCIP, GPX2, PTOV1, MS4A7, PRPF40A, DYNC2H1, G3BP1, MARCHF4, GPHN, ZSWIM6, EIF3CL, LRRIQ1, HSPA6, NAALAD2,
USP10, PHGDH, TMEM74B, PHLDA1, PDE10A, ITPR2, ATP2B4, LOC100128979, ZC3HAV1L, RGS14, PABIR2, RPL23AP53, KIF24, ZNF705A, CASTOR1, PTN, RPS19, LSM7, ZBTB43, HYDIN, LRP12, ZNF594, PDYN, GAA, ETNPPL,
DUT, DCX, NFKBIA, SLC7A11, PUM1, LAMP5, RIPOR2, ZNF438, TMEM35A, GAD1, COCH, ZNF483, FST, SSRP1, LIX1, LOC283788, SIN3A, S100A3, POTED, POM121B, WDR89, C17orf67, TOMM70, TMEM131L, DOCK11,
CFAP91, KCNE2, YPEL1, JHY, SYT10, CENPO, CCDC122, ING5, TRIM45, KCTD4, TASOR2, GPR155, PEG10, ZNF883, CD36, ZFP69, RALGPS2, H2AC20, CIMIP6, LOC100129034, CCDC6, BNIP2, ISL1, FUBP3, ABAT,
NR1I3, MSH5, JUNB, MAN1A1, PCDHB5, LOC81691, GPX7, ZNF717, RPSAP9, C20orf96, SLC35F2, AKNA, FAM169A, CPNE5, IFT70B, SLC49A4, LINC00239, GEN1, ARPP21, PARD3B, DSCAML1, RFT1, CCDC62, GALNT3, TTPA,
RANGRF, FKRP, RPS6KA6, C11orf96, ZNF804A, STXBP4, NUCB2, EIF4EBP1, SLC38A6, NPAT, LRCH2, RBL2, FGF2, ZNF710, NEK11, ZNF84, TIGD1, VAX1, CEP57, DNAAF4, ALB, SGCZ, SPMIP6, AHCYL1, TAF1B,
HACD2, SPON1, NPY5R, SPATA4, CFAP96, PRRX1, GRIA1, TP53BP2, YAP1, PEA15, DDX54, LRRC37A6P, GLT8D1, FIBIN, SLC44A2, CRYL1, POGLUT3, ALMS1, CHD3, SUCO, PBX4, EFHC2, RSRP1, TBL1X, PLCB2,
TP53I13, PACRGL, RRP1B, PRSS35, DIAPH2, NAF1, CCDC181, FBXL21P, HEY1, FBXO6, RAB40B, ANGPTL4, INTS9, ADIRF, FRRS1L, GHR, VWDE, SIRAL1, DRC3, ROBO1, NPPB, PPP2R3B, SLMAP, TMEM47, MAN1A2,
GPAM, ANKRD20A5P, ZNF254, LRRC56, MS4A6A, ST8SIA3, SLC35D1, NEXMIF, SIMC1, FLACC1, SLC22A17, CFAP126, ZNF462, ROBO3, PPP1R42, TDRD12, LRRC9, LTBP1, DGKK, SAPCD1, CCDC102B, ZWILCH, PIP5K1A, SPEF2, INSYN2A,
SNTA1, RPL27A, CDH4, ATXN3, FAM90A1, TMEM45A, MLF1, SLC60A2, CBX1, HECTD2, TCEA3, SLK, VIM, LOC400684, CLDN23, HMGB1, SAYSD1, HAS3, NEBL-AS1, IKBIP, FOXD4L4, PKP2, NXT2, JAKMIP1, ANKRD20A12P,
HTR2C, GRM7, DHRS3, ASIC1, PARD3, RNASET2, HCG18, EXOG, DPF2, MEIOB, SEC61B, VWA3A, LINC00260, TTC8, GMDS, C2orf72, DNAH9, NHLRC3, USP37, ARHGAP36, MOV10, EYA2, SPAG8, ZNF615, LRPAP1,
TRERF1, RPS20, SNRPA, PLRG1, CFAP73, LINC01347, LTB4R, ERLIN1, GLI2, DRC9, KCNAB1, SSPN, DTNA, CMKLR1, CCNI2, CD200R1, CCR7, GFRA1, UFL1, SLX4IP, E2F5, TDRD5, MN1, POLD3, SAFB2,
SEM1, DDX10P2, TDRG1, H3C4, SYNDIG1L, FAU, ZNF268, B3GNT5, ACO1, COL11A1, IGSF1, RPSAP15, CFAP44, DSEL, AUTS2, RNF217, FIP1L1, STEEP1, SIX3, ACP6, RSAD2, SAXO2, UBAP1L, FGFBP2, DNAJC10,
NCAN, MT1E, LOC100128108, ZNF577, RPEL1, HOXA7, EEF1A1P9, CIRSR, CDK20, DAW1, VILL, PRKG1, SLC2A10, CFAP251, MCCC2, TXNDC5, FHL1, RPS27, MGAT4C, TET2, IQCK, SLC1A4, DSE, MYH7, EIF2D,
WRN, TEX38, RADX, C5, WDR35, GOLGA8J, LAMA4, TMEM67, RFC5, TUSC3, KIF7, ERMARD, LOC155060, ZNF599, AGO3, ISYNA1, MYOZ1, ALDH7A1, ZNF217, PRB1, PTGER4, SHISA7, EFHC1, PLXDC2, CYP4Z1,
PLXNC1, FAM107A, FKBP5, PLOD2, GSTM3, TBC1D10C, H3C7, PSMG4, C4A, NWD1, SNX13, UPF2, EDEM1, JAG1, SLC25A30, HTR4, DTD1, NOM1, WDHD1, A2ML1, DLX6-AS1, MAGED4B, RBM20, LSM12, PLPPR1,
CSRNP3, GPR149, PLPPR4, UPB1, PIGA, SMAD1, LOC401131, TAB2, RHPN1, SESN3, ANO3, QSER1, CD109, LGI1, TIPE2, ST6GALNAC2, LOC100132356, LOC441052, TGIF1, ZNF473CR, TARBP1, MARCKS, TASOR, UAP1L1, APPL2,
CEP83, TMEM150A, SSR4P1, EIF2AK4, RAP1GAP, TBC1D8B, NUDT11, WDR49, RFX3, ACR, KAT6B, WDR45B, FOXP1, IRAK1BP1, DYDC2, GLUL, MFAP4, CAMSAP2, ERLIN2, NCBP1, MGAT4A, TSPAN16, PYGO1, ZSCAN12, LOC728024,
ADRA2C, CCDC74A, ERICH2, SLC25A21-AS1, MAP3K5, ANKRD34B, NOP58, TRIQK, RAE1, CHM, RAI1, ZNF736, RPL35, MT1A, DPY19L3, XPR1, TMEM243, ZC3H14, ZNF10, ARHGAP5-AS1, AQP4, WNK3, ZCWPW2, DDX6, TAMM41,
TADA3, THAP12, ANKRD50, FTO, HTATSF1, SLC25A29, SMPD3, GRB10, CNMD, WDR75, DNAAF11, PPP2R5A, AIFM2, CCDC170, LEF1-AS1, FHOD1, KCNN3, UBQLN2, TEX46, ZNRF3, RBBP8, RFX4, ERI2, XPO5, CCNT1,
ALDH6A1, KDM1B, ATP8A1, CLIC5, RDH10, SORBS1, DPYD, ESF1, NIPAL1, ADK, TMEM94, FBXO21, RGPD4, RUNX1, FNBP1L, KLF15, DNPH1, GJB2, TMEM219, XIST, RAB40AL, RGL1, M6PR, TXLNG, TERF2IP,
EIF4A3, DNAJC24, SERPINI2, AHCTF1, ANGEL2, NEK4, CD200, PLPPR3, HSPB9, ABCC4, MIPOL1, TRIM8, ALDH2, SELPLG, SLC8A1, SEZ6, TMEM181, PIBF1, TMTC1, ABHD15, FOLR1, ZRANB3, MRE11, SAMTOR, SOWAHA,
ENKD1, KCNIP2, G2E3, SH3RF2, NRARP, SLC25A28, GARIN1B, SERPINE2, CAPN8, SLC16A2, PRKCI, ATAD2, GPNMB, GPR75, SCN3A, GRAMD2A, AOAH, TMEM130, C10orf105, BCAR3, ZMYM6, NAA38, LY6H, GRAMD2B, EIF3C,
LOC100287869, WIPF3, BAZ1A, GSTM2, PAMR1, PBX1, MSANTD1, FAM149A, FAM181A, DYNC2LI1, SPACA5, CFAP210, FBXO36, PON2, CCDC18, RNASE6, PXDC1, RPLP0, DRAXIN, DMGDH, SLITRK6, CFAP53, BBS5, TTC28, NCAPG2,
IL4R, TSC22D1, MYO10, GSTM2P1, EFHB, GASK1A, IL17RD, CMKLR2, NLRP2, FAM133A, RIMS2, FBLN5, FYN, MT1F, LPIN2, WEE2-AS1, NCOA2, DGLUCY, CDC5L, SEMA3A, TRPV3, NPHP1, ACKR3, EFCAB6, CFD,
LDAF1, PDLIM5, H2AC21, NPY, TMT1A, MRPS26, FRG1, TBL1Y, RASGEF1A, PNMT, CT45A1, SLC39A12, GRAMD1C, CHPT1, SCFD1, SYTL4, KCTD13, SLC2A13, UTS2B, ZNF587, DZANK1, HTR3A, PCDH18, CLEC7A, POLI,
ALG8, S100A9, PPAT, CD69, LOC643923, RNASE2CP, WDR48, MFSD8, CCDC116, PHF14, LHFPL2, TLE6, CALY, PDK4, BCR, WDR31, CHIC2, TLCD1, TRIM33, CDC14B, FANK1, UBE2R2, NEB, C6orf89, ADGRG1,
FAM181B, MAFIP, GOLGA8O, SSBP4, MIR9-1HG, WNT4, TNIK, IRF2BP2, LDAH, TSPYL4, PPFIA2, TSPAN6, HCFC2, LILRB2, LKAAEAR1, LIFR, TPH1, RSPRY1, RSPH4A, ABO, MORN5, AFF4, GUCY1A1, MBNL3, TRIM34,
BOD1L1, ZNF558, ZNF674, MSH3, SLC2A12, TENT2, NADK2, SAMD15, IFT74, ZNF311, RNPC3, EGLN1, STK32B, KIRREL3, ZNF510, AGBL5, MLC1, MS4A6E, SAXO6, TTC29, AK7, MNAT1, SPICE1, IGFN1, ATG9B,
BATF, SERP1, PON3, RNF25, SEMA5A, TBC1D13, FANCL, RERE, RAP1B, KDM2A, LEKR1, CPNE2, USP30, CA5B, EMP1, DOP1A, C10orf67, NR0B1, NAT10, PSPC1, NPY2R, PMS2, EVL, RPRML, CNTNAP3,
SLC5A3, ADGRL3, LRRC7, JPX, MEST, RLIM, PDLIM4, NPHP3, DARS1, SUSD4, CPE, ZNF26, PPP1R36, CAT, SPRR2G, TMEM39B, RABL2B, IGSF5, SAAL1, ZNF197, TTC3, CHODL, AQR, B3GALT1, PSMA3-AS1,
SRI, AVP, KRABD4, FGD3, LINC00937, FOS

Low expression (331):
RNF214, NARS1, BARX1, COA4, TNFSF9, FITM2, PIAS4, MED7, RBPMS2, IDI1, TFE3, CRYBA2, SYNGR4, FKBP4, SLC29A2, ZNF581, CCNB1IP1, MAP1LC3BP1, CLCNKA, TRAPPC3, ATP5F1C, GEMIN6, STARD4, POFUT4, RASIP1,
SULT2B1, KLK12, ZNF668, EMC6, OPA3, TM4SF18, FUNDC2, PGA3, ECT2, EBP, HR, FNDC11, PSMD13, PPP5C, PAIP2, UBA1, PSMC1P4, YIPF2, SAP18, ERN2, PHF23, TMEM179, TAS2R60, SP6, TNIP3,
METTL21A, SPDEF, TIMM10B, NSUN4, LYNX1, DHDDS, VRK3, ACP2, ASTN2, LOC729317, LRFN1, CR2, EIF3K, NDUFA12, HNRNPUL2, URM1, ATP5F1B, CEACAM20, WASHC5, USP30-AS1, SBK1, LINC00957, MRPL46, TNFRSF8, MINDY3,
HSFX1, TONSL, SLC35C1, DRG1, CCT6A, DHCR24, ABHD11, MPPE1, USP27X-DT, GEMIN7, TFRC, LRRC15, PKMYT1, TFR2, AFAP1L1, ALDH1A3, ACTR10, MORF4, NDUFB3, LY6D, CYGB, PGK1, PAX9, SLURP1, H1-0,
CPZ, IDI2, VWA5B2, GAPDH, PCOLCE, OR6W1P, NUDT22, MED8, DAB1, C8orf33, RHBDL3, ERICH1, TMEM198B, RUMY4, RDH16, NRN1, ALDH1A1, SF3A2, RASGEF1C, HBD, SPAG4, NXPH3, PSMC1P9, TIMM17A, DEF8,
ATP5PDP3, PRSS57, NQO2, PPIAP26, LMF2, ZBTB4, MESP2, TMEM45B, COPA, PYY, UBE2D3, MYH9, OSBPL7, VARS1, ELAVL3, CEP63, MRPL11, CHST12, SLC30A2, CRBN, OGDH, HCCS, OXLD1, GBGT1, AKAIN1,
BNIP3, UBL7, WBP2, FDPS, KRT85, PPP4C, FAM215A, STK39, LOC643997, LBX2-AS1, GOLGB1, WDR93, INS, SRP68, ELOC, UQCRHP2, SPIB, NPLOC4, ZNF101, NFAM1, SUCLG1, LDLR, SPNS2, ECSCR, PIP5KL1,
MAD2L1BP, FDFT1, FCN3, TMEM183A, CR1, LMO2, PPIAP31, F10, CFL1, NDUFB5, LOC100129478, LOC402644, NHLH2, HBB, OR14C36, FZR1, RTCA, EOLA1, SLC35F6, TMEM223, ZBTB8OSP1, KRT83, CCM2L, SLC25A46, SLC25A45,
PRDM11, PRSS56, CLCN1, ZNF205, UTS2R, NDUFB4, AKTIP, OVOL3, ORM2, SDHC, SETD7, PHOSPHO1, UPK3B, TMEM184B, LINC00294, EPPK1, SPEM1, OR11A1, CA4, ICAM4, ELOVL3, GPS2, NAXD, CREB3L1, CLDN9,
CFL1P1, ST14, EMC3, FLOT1, POLR2A, C11orf21, KLHDC7B, P2RX6, PCMT1, KCNK6, COL6A3, PSMD6, ARMC5, SMIM22, SERINC3, KRTAP6-2, SLC10A3, RARS2, LOC729164, NKG7, PLA2G2D, LY6S-AS1, ATP5MC3, MOGS, TMPRSS11E,
UQCRC1, KRT38, MROH6, ADGRA2, PARL, TSC22D3, COX8C, BORCS8-MEF2B, C11ORF48, LOC728327, OCEL1, SH3BP1, ST3GAL6, TSFM, KIF23, ARMC7, ENTREP3, ZDHHC3, ENTPD2, WIPI1, MSTO1, FAM163A, LOC644172, TCAF2, R3HCC1,
PRR13, LOC100289143, SBF1, PGAM1P8, PSMD2, CDCA5, COPS5, TM4SF1, PRDX3, VMP1, KREMEN2, CYCS, COL6A2, KRT39, ALS2CL, USO1, CA5BP1, CKM, CXXC5, TCL1A, DPT, ZNF687, PSMC2, SLC20A1, JOSD2,
PARP10, SLC39A7, RNF14, OR2W3, ACAT2, MRPL47, NT5C1A, MAGIX, STYXL2, OPTN, LOC342541, GLYCTK, PSME3IP1, IKBKG, PTGER1, CEND1, RRP36, ELMO3, SLC25A4, SYP, COX5A, CITED2, TEX56P, APOL4, GH2,
RHPN2P1, MED11, SCGB2B2, ERCC1, TOX4, SCRT2

Gene list: bed nucleus of stria terminalis, left
